# Prader-Willi syndrome

Organism: Homo sapiens
Source: Enrichr library Rare Diseases GeneRIF ARCHS4 Predictions
Set type: genes associated with a disease
Resource: https://www.ncbi.nlm.nih.gov/gene/about-generif

Genes (200):
ARMCX4, KLC1, MAP1B, ZNF382, WSB1, CACNA2D1, ADCY2, DPYSL5, RPAP2, TAGLN3, MAGI2, NREP, PRXL2A, ENO2, MCF2L, KIDINS220, RGS12, CRMP1, GNG4, AP3B2, ATCAY, LRRC49, DISP2, PAK3, HTN1,
PALM, ELAVL4, FNBP1L, TTC7B, DLG2, UCHL1, MYORG, RPS6KL1, ZKSCAN1, FXYD6, TUBB2B, STXBP1, AKAP6, TUSC3, FRK, ABAT, BSN, CFAP69, C14orf132, CDKL5, KIF3C, CADPS, TTLL7, TTC3, ASB3,
FBXL2, SLC29A4, ITSN1, SORBS1, PPP2R2B, NDRG4, WTIP, MAP6, PKD1L2, APLP1, STMN2, SVOP, CLASP2, ZNF471, ZNF713, RP3-403A15.5, PCSK1N, RILPL1, PCLO, NOVA1, ACACB, ATP6V0A1, PPFIA2, NMNAT2, CCDC30,
C12orf76, KALRN, NGRN, SYT11, ARFGEF3, OLA1P3, BEX2, SLC4A8, PPP1R1A, JAKMIP2, TUBB2A, PTPRN2, GAP43, ARHGEF9, PNMA8A, UNC80, MYEF2, RUFY3, FAXC, FSIP2, PKIA, FN3K, FEZ1, BMERB1, SCD5,
ZNF793, ARHGAP28, APBA2, TYRO3, ZNF462, ANKS1B, CLIP3, KIF5C, INTU, SEPTIN3, STMN4, SEZ6L2, NSG1, ELAVL3, MYT1L, APBB1, ANK2, MAP2, FRRS1L, MCF2L2, SRGAP3, CCDC169, PCDHA4, DPYSL4, HERC2P3,
FAM228B, SRCIN1, APBA1, B3GAT1, PLA2G4C, GNG3, CCDC122, FAM47E, CTNNA2, CELF3, SV2A, RBFOX2, GNAO1, CADM1, GSTA4, TUBB3, KIF3A, TSPAN7, DCLK1, ATAT1, RTN1, SERPINA10, CDK5R1, RAB3A, KCNV1,
ADAMTSL3, KIAA1328, TLCD3B, TUBA1A, PLIN5, MAPK10, SRD5A1, NFASC, SERINC1, NRXN1, DNAAF9, GFOD2, LSAMP, TMEM130, MLLT11, BEX1, EPB41L4A, FTO, FZD3, SLC22A17, MAPT, GABRB3, SCN3B, HECW1, MYT1,
MAGED4B, NCAM1, UNC13A, KIF1B, CACNA1B, LINC02210, CYP46A1, MAST1, KIF1A, FBXO15, ASPA, DIP2C, RIMS2, PNMA2, NSG2, RDH16, RAB3C, PTPN5, SCG3, ZBTB8B, FGF13, INA, CSRNP3, ABI2, SLC27A5
